# spastic quadriplegic cerebral palsy 3

Organism: Rattus norvegicus
Source: Rat Genome Database disease ontology annotations
Evidence codes: ISO sequence orthology

A spastic quadriplegic cerebral palsy that has material basis in homozygous mutation in the ADD3 gene on chromosome 10q24.

Genes annotated directly (1):
- Add3 (adducin 3): ISO from OMIM; ISO from ClinVar PMID:23836506

Identifier: DOID:0081361
Synonyms: ADD3-RELATED CONDITION; CPSQ3
Parent terms: is a autosomal recessive disease; is a spastic quadriplegic cerebral palsy
